Organism: Homo sapiens
Source: Harmonizome dataset Klijn et al., Nat. Biotechnol., 2015 Cell Line Gene Expression Profiles
Set type: cell line
Association: gene-cell line associations by differential expression of gene across cell lines
Measurement: gene expression by RNA-seq

High expression (630):
THAP4, RRP7A, ZNF777, ATG4B, MIR1244-1, ZXDA, ZXDB, BOK, SLC4A11, STK25, NDUFAF8, SPOCK2, RPUSD1, PRDM12, DCBLD1, DUS1L, RRP7BP, ZBTB2, ARK2N, ABCB8, ATG2A, WNT9A, POMGNT2, ALX3, TK1,
PHACTR2, TASOR2, GIPC1, LOC100506257, MRPL12, NACC1, FOXM1, SMPD2, RAPGEF3, RPAP1, ZNRD2, CAPN1, CHML, CCDC85B, ZNF282, TREX2, LOC100507424, ALDH1A3, NUP85, YWHAZ, SAV1, SLC25A10, JDP2, PLCB4, TSR3,
OSR2, RBFA, CLCF1, AQR, TIAM2, PROSER2, CCDC13, MRPL38, C19orf53, ZNHIT2, TXNL4A, GPS1, SLC66A2, TSPAN5, M1AP, TRIM17, TATDN2, TSC22D2, NTN1, RASGRP1, TRIM8, SHANK3, TGM1, CCDC9B, STK3,
TCOF1, BTBD6, USP36, UQCC3, SERHL, EMC4, LRRFIP2, GADD45GIP1, NICOL1, CELSR2, ARTN, CCDC137, CDCA5, HDAC7, TRMT61A, DTYMK, BRMS1, MAPKBP1, TSSK2, ZBTB47, ING5, MRPS7, RYR3, MRPL58, SNORA57,
MB21D2, SORBS3, MEN1, SLC25A39, SART1, EIF1AD, PACRGL, CTDP1, POP1, ALYREF, PRR34, CRIPAK, BAIAP2, SOCS6, SPTBN5, SH2D4A, CASKIN2, PRR34-AS1, AKAP12, HGS, SLC48A1, LTBP3, PLCD1, ACTG1, POLR3H,
ITGB1BP1, KCNC4, CDS1, MIR1291, LTBP2, NPLOC4, FDX2, CHMP6, FCRLB, SRGAP3, THAP12, BRD4, ABCF2, NSFL1C, SNRK, SNORA10, PKN1, MT1E, ASIP, PODXL, CFL1, SNORD1A, CCDC85C, FIBP, RNASEH2C,
PELI3, GRIK5, GRAMD2B, PPP4R1, RCE1, FAM89B, SLC22A20P, HOXB3, MTF1, EHD1, GFM1, AMZ1, TEDC1, ADISSP, AKAP8, XRCC2, KRT7, D2HGDH, METRNL, SLC29A2, ELOVL1, KRI1, STXBP5, ASAP2, SLC22A1,
MRPL11, FOXK2, BID, CLPB, SH3BP5L, SYBU, PPP1R14B, FBXL14, PPIL6, LETM1, SIRT7, MDGA1, JUNB, LAPTM4B, IVD, MREG, BMERB1, MAT2A, LTBR, PPAN, CENPB, ANPEP, SAC3D1, LRFN4, MYO1E,
NOP9, SCYL1, TADA2B, LOC145783, PPP2CB, MCAT, IQCJ-SCHIP1, NDUFB7, UBE3C, ARHGDIA, ZNF532, CDC37, TJP1, SCHIP1, ARL4C, MAVS, WDR74, S100A16, KAZN, KATNBL1, CACNA1I, UACA, ADIRF, SNORA2C, SERHL2,
AMOTL1, MAST4, SEC14L1P1, ARHGAP29, TXNL1, CAB39, ESS2, KLC2, IGFBP6, KNSTRN, CFAP58, CSNK1D, VANGL1, NCAPH2, SAMD15, LRFN1, SOAT2, ADIRF-AS1, UVSSA, TRMT1, ZNF496, MAP3K11, TCF7, VPS4B, SEPTIN2,
DOCK5, NKX3-1, PROSER2-AS1, NPRL3, RAD21-AS1, LAMA3, R3HCC1, RPP38, EIF4A3, CCDC120, GABPB1, PPFIA1, SCG5, RFK, ZDHHC16, ELOF1, ARHGEF28, AP2M1, LOC100132240, WIZ, GEMIN5, LOC100294362, SMKR1, NRDE2, CLCN2,
ZNF212, SNORA33, TRNT1, IL23A, RAD9A, MRPL4, DUSP12, REC8, ARPP19, TMPPE, FASTK, MTDH, NMB, RELCH, RMRP, TSPAN14, SLC49A3, CALHM2, STXBP5-AS1, OXSR1, PCNX3, SRGAP1, ASPNAT, ADNP2, PDCD10,
GOLGA4, TRMU, FAU, TMEM140, KDM2A, KCNIP4, POLR1E, PNPLA6, SMPD4, PDLIM2, ASAP1, ZNF786, HEATR1, MEIS1, POLD3, FARP2, RHNO1, ZNF142, SLC10A3, DLG1-AS1, CAPN15, TBL3, LOC100130987, RNF213, PAX8,
ZNF185, ULK4, MBD2, TUBA4A, KAT5, CRIP1, TTLL12, AFAP1L2, RPS12, DDRGK1, MIR1181, LARP1, MYD88, HOOK2, OVOL3, MAP3K9, CHORDC1, HIGD1B, RTL6, UBE3A, MAPKAPK3, TAMM41, ACTRT3, PEX26, ITCH,
ERCC3, DPCD, ZNF236, EHD4, DNAH17, PRR5-ARHGAP8, LMBR1, FN3KRP, HSBP1L1, METTL1, WDR45B, AVEN, DHX15, RAD51, TSEN54, EPHB2, UBR5, PPAN-P2RY11, BCL9L, ZFP36L1, SLC61A1, SRP68, CCDC71L, RIN1, CARS2,
DNAJB1, TEAD4, CRAMP1, ZHX2, CTXN1, TOB2, C11ORF48, LYSMD2, WWC1, NR1D2, MUC4, ACP6, POGK, ZSCAN29, TEPSIN, SNORA63, PLK3, NUP205, CMTM7, TSPAN17, GPKOW, PPM1J, TGM2, THG1L, NOL6,
RPL17, RELA, EFHD2, TMEM120B, JMJD8, ATP6V1C1, IRAK1, FCHO2, SNORD101, PTDSS1, MFHAS1, SLC13A4, TBC1D2, RHOF, TMEM205, IPO4, PSMD2, CPTP, ACP7, LOC100131132, CTDSP2, TRIR, TIMM29, PHF5A, RPSA,
C1orf116, PHC3, FOXO3, TP53BP1, LINC01140, HCFC1R1, SNORD88B, RNU2-2, ZNF783, AXIN1, UTP20, JMJD7, TNS1, RPSAP9, RNU2-1, NOP2, SCN8A, BCL2L2, HTT, TEN1, PURA, RPPH1, TRIM35, PSMF1, ATP2B4,
RAD18, MIRLET7BHG, GLIS2, ZNF876P, SYT7, FBXW9, ARHGAP11A, RC3H2, APEX2, STRA13, HUWE1, DLX2, DRAP1, ATP6V0E2, FLJ44635, MRPL49, MRPL37, MT2A, RPS6KA3, PPP2R3A, PKMYT1, NSD2, ZNF133, PTPN12, C1orf122,
ZSCAN12P1, DIAPH1, FASN, COA4, H3-3B, TCF20, ADCY3, CCNQ, STK35, MIR3176, RRP12, RPS6KA4, NIPA2, OXTR, TRIM47, THOC6, ZCCHC2, SOX15, ITFG2, AHNAK2, C19orf48P, MRI1, RALBP1, ZNF732, GGA3,
RPP38-DT, SOX7, IL15, SIRPA, SNORD100, ARFRP1, HERC2, JAG2, SNORA4, CDAN1, LRRC45, MBOAT2, MNS1, PABPC1, HECTD1, DLG5, TEP1, USP2, RGL3, NDC1, CD14, KRT80, KEAP1, TFAP2C, CLDN1,
TEN1-CDK3, IGFALS, CCDC80, EMP1, MAEA, SNORD12, UBA6, LOXL4, CTBP1-DT, AATF, OGFOD1, SNX16, HMGA1, TMEM79, BRPF1, INO80B, PGP, CDCA2, MAP3K21, RARG, SNORA50C, EIF2AK4, CCAR2, DISP2, USP31,
SNORA81, MRPS26, UBTD1, LOC220729, RNF169, FHL2, RIMS3, SLC25A19, EVPL, UBE2O, FBXL19-AS1, EXT1, CCDC183-AS1, THOC5, POLR3B, NGEF, PGS1, DDX39A, SNHG17, TTC9, DCAF13P3, EIF5, MSLN, LAD1, SPEG,
OTUB1, ARAF, CYRIB, FBXL19, GTF2E2, PLCE1, TTC7A, CISD3, NOP56, SLC44A2, CCDC87, SLC25A37, CLTB, FBXO27, EIF4G1, CDK2AP2, TIMM21, CEP170B, HOMER1, CUL1, SYNCRIP, ATG16L1, TPBG, HR, MEX3C,
CAST, SNORA40, SNX5, CHST14, MIR1248, SIRPB2, TUBGCP4, NT5C, PCBP2, PPP1CA, CISH, RNF207, FLJ23867, INO80, BOLA3, SNORD104, ESYT1, ZFP36L2, TNFRSF10A, FAM91A1, ARHGAP21, DCAF13, SAP30L-AS1, DUSP14, LOC100506870,
BEND3, PPP4R2, RAVER1, NAA50, RPS6KB2

Low expression (930):
MPLKIP CBFB MUM1 CMTM1 GET1 RNF5P1 TRAM2-AS1 GNMT PPM1N CCZ1 TMEM116 FBXW8 AMACR ORC5 C1QTNF3-AMACR CKLF TTC28-AS1 YAE1 TAX1BP1 OARD1 LOC730098 RNFT1 LOC100506551 SH3BGR BLOC1S5
IFT20 CKLF-CMTM1 DENND10P1 LOC100508329 TRIM27 CDIPTOSP LOC401320 ZSCAN16-AS1 SNX13 PHF7 GLT8D1 EXD3 PDCL3P4 BTBD18 KIAA0319L GLCCI1 TMEM219 SMIM14 LOC100507306 ZNF23 XTBD1 CUTA ACOT13 IQUB PLIN5
MATN1-AS1 NF2 LTBP4 LOC100507599 C5 STX12 SLC17A7 ZKSCAN3 PIGP MMUT TTC3 C12orf76 C6orf120 APC2 SPATA9 CRSP8P MATN1 PSTPIP1 ANKRD37 ETFDH USP32 TRAFD1 PKD1L3 VCF1 SELENOM
MYOM1 HIBADH LOC646719 PIGS PMS2CL MUC1 POLR3GL CES2 UBAC2-AS1 CELSR3 LOC285819 DNAJC21 TNFRSF10C ZNF821 METTL14 SDHAF4 RPS10-NUDT3 LOC100507554 ACMSD CARF PRKAB1 RBAKDN ATP8B3 HMGCL ST3GAL5
DPY19L1P1 HADH LINC00921 ZNF517 UAP1L1 EGFL7 CSPG5 FAM76A BTN3A2 LOC646471 ANKRD34A UMAD1 KLC4 GNE ODAD1 WDR38 ZNF484 LOC284023 GABARAPL2 IL10RB TMOD1 TRIM37 C7orf25 ST3GAL2 RNASEK
DYNC2LI1 PSME3IP1 COXFA4 MCM3AP-AS1 ACER2 HLCS TERF2IP CRAT FGD5 TTC33 MRPS14 SLC11A1 MVB12A GHDC COG1 GMDS-DT ATP2A3 LOC100506518 ALOX12B FBXO7 ZNF451 MLYCD LOC100130027 AK7 CEND1
LINC00467 SCRN3 SNORD118 C5orf22 ATP6V1G2-DDX39B SETDB2 RNF20 RNASEK-C17orf49 DDX39B RAD9B RBAK-RBAKDN TSSK3 LOC100288798 MRPS18B IKZF4 MCM3AP LOC646999 LCA5L USP49 BRCA2 HIC1 SCARB1 VPS41 ESAM DNAJC3-DT
NUDT3 PLGRKT TMEM106B PSMA2 PIBF1 OSTC LOC100506538 EIF3IP1 ZC3H6 AVL9 GRIN2D PTMS NFIL3 IRAK4 PHF10 LMBRD2 BAHCC1 AMZ2P1 MIA3 ZNHIT3 H2BC20P GLO1 CD37 COG8 SLC8A2
ZNF318 MAN1B1-DT TBC1D7 LOC100289495 DNAJC12 CRYZL1 ST13 RNF5 ATP6V1G1 C6orf89 TTC32 LOC728730 NICN1 PSMA1 ZNF79 TRMT1L TAF1A-AS1 WSB1 AGPAT1 MMAA ANKMY2 SEPSECS-DT EDEM3 VPS26C DUSP22
AIMP1 PSMG3-AS1 PRICKLE4 REEP6 PMS2 DHFR2 ERP44 CNPY3 MAP1LC3B2 SLC44A4 HSBP1 NIPSNAP3A LOC100506804 RFXAP LOC400927 ATP5PO TMEM68 SLC6A16 PPIL1 SEMA3G KLHL9 COG6 RICTOR MPC1 MANBA
SEC24A MEIS3 DNAJC27-AS1 PAFAH2 CCDC126 GDF9 CDC50A ZNF622 TBC1D13 ZNF184 ZKSCAN4 PLIN4 MRPS10 BAG6 MIR4793 SCAMP1-AS1 POLR1HASP MAPKAPK5-AS1 SRP9 PARP16 TADA3 MORC3 HP1BP3 FOCAD STAMBP
KBTBD2 ORAI3 IQCH AHCYL2 FEZ1 PRKAR2A-AS1 NPAS1 UFM1 ATP6V0A2 CCDC102B IL10RB-DT EID2B TPT1-AS1 PITPNA-AS1 BPHL LOC100130691 RPA2 PARK7 NPIPA1 MAN1B1 GDPD1 TSC22D3 RBAK TBCC COIL
SLC35B3 AMN1 LAG3 SENP7 ZC3H7A DAXX LOC100507520 ZFP1 ZNF225 FLVCR1-DT FAM185A MCUR1 XPA LEMD2 DHX40 ESD DNAJC25 ZNF189 ARPC5 ADPRM ALAD PRIMPOL ATP6V1H MAPK14 CLN5
C19orf73 NEK3 ETFRF1 FBXL13 AKR7A2 SIRT5 CCNI2 TSTD2 UCN PMS2P4 VPS33A GOLGA1 ZCCHC17 LYPLAL1 NKAIN1 PEX12 ABHD6 ABHD16A PARP1 ZMYND8 ANGEL2 LNPK C16orf86 GPATCH11 STPG3
CKB ARLN KCTD20 DIABLO S100PBP HSDL2 C4orf33 AKR7A3 PLD3 GGNBP2 GABARAP ARPC3 LRRC28 DDX19A SSR1 PSKH1 IFNGR2 ATP7A PRPSAP2 FNIP1 HDHD5 LOC100294145 ATP6V0D1 CYP4V2 EFNA2
FANCC SAT2 CDKAL1 ALAS1 OPRL1 XKR9 FAM78A HSD11B1L CEP44 MIR210HG SFT2D3 UFSP2 SLC26A5 FKBP7 HCG27 ATPAF2 BET1L GPSM3 TNFSF4 STK38 MSI2 YPEL5 AGA SUB1 CMC4
GPANK1 INSIG2 NSL1 SMPD1 PLEKHA8 HSDL1 EPOP INAFM1 SRSF4 H3-3A MBD5 PPFIA3 KIF27 PPP6C SEC61B DTNBP1 NPL LOC100653247 KIF21B MTRFR LRRC37BP1 LOC143666 UBL7-DT PITHD1 LINC01011
PTP4A2 PHF13 GARS1 NT5M CD302 TMEM143 OSGEPL1 TATDN3 URB1-DT POLR2C GRIN1 POTEI WDR70 KCTD18 MRPL32 PCSK4 TMEM268 AKIP1 C2 C20orf144 GARNL3 MYLK4 WDSUB1 BUB3 H6PD
BCKDHB FBXO42 MAP1LC3B AKR7L CELA2B LRRC37A4P WDTC1 AXDND1 MED9 PI4KAP2 ELMOD2 LOC100507462 ANKRA2 THAP7-AS1 DHRS12 TMEM60 C5orf24 PTCH1 GPR155 CYB5B KYAT1 FNIP2 SWT1 GATA2 RENBP
C9orf78 FKBP14 TCFL5 LOC100506713 DGAT2 RNF216 CLTC C17orf100 BLOC1S5-TXNDC5 YTHDF3 TRAPPC1 RAB3GAP2 FLOT2 SEMA6B BORCS6 CBX3 SENP8 SCAPER CCDC146 C17orf58 RBM26-AS1 LOC100507346 USP20 LOC100272217 CDC5L
PGRMC2 RAD51C INVS AGBL5 CC2D2B CDC23 TNFRSF1B RMI1 MPHOSPH9 STARD3NL DENND10 SURF4 MGC16275 LOC100506114 LOC100129033 POTEKP RRP8 MKLN1-AS H2AC6 CCDC77 ATP5PF BICRAL STARD7-AS1 MTFR1L HNRNPK
DNAJC22 MIR4746 CFDP1 PSMD7 RPA3 GUSBP2 RABGAP1L SPEN-AS1 TXNDC5 DENND6A ACTR1B GUCA1B TRA2A TSC1 POTEJ FAM222B VAMP2 GOSR1 GPC2 SDF2 FTCD PLA2G15 ZNF596 MYLIP AMDHD1
PTPN7 LDHD LRRC37B MTIF3 GPALPP1 MBTPS1 GPR146 FAM8A1 LOC81691 TASOR ADAT1 TMEM181 METTL27 SIRT3 CFAP418 HLA-DMB FLJ21408 CIAPIN1 DORIP1 LRP2BP SRP14-DT MIR4639 CAMK2D DROSHA CDC25C
ACTR8 ALDOC STK4-DT ZBED8 RTN2 COMMD6 PAXBP1-AS1 HMGN4 UBQLN1 PKLR LOC100507316 NADK2 CEP85 SPACA9 COG3 H2BC21 SLC25A20 CELF5 CENPL KDM3B GUCD1 MRPL42P5 NQO2 IFNAR2 WEE1
CDK13 ERMARD PDCD4-AS1 MARCHF7 RHOT1 DUSP19 R3HDM4 COP1 MTCP1 RNF10 KIAA0513 ZNF18 COG4 PPP1R21 ZSWIM7 NUDT1 LOC100133286 DMAC1 PSPH FAM120C MPV17 CALCOCO2 MATCAP1 RPS10 FBXO9
RSPH3 KIAA1614 FMNL3 SEC24D COQ8B FAM229A CCDC121 LHPP STX2 SLC31A1 SPON2 MAD1L1 ACTR2 HDAC1 PSTK LCA5 METAP1D PPP1R10 C6orf62 CTBS NUP42 LGALS4 NOTCH4 PBX4 TPP1
INE2 ATP5MC3 SIRT6 LRRC70 DNAJC8 PRR4 SERAC1 SKP2 ZFPM1 GLOD4 PTRH2 MARCHF6 PHF3 GLE1 MIR1182 RXRB SPATS2 SDCBP SETX RWDD2B MED20 IFNAR1 IST1 COQ9 TCAIM
TDP2 MTRF1 ATP5MC2 NATD1 DNAJB14 LSM2 SDE2 SUZ12P1 P3H1 ERLIN2 CDKN2C RAB33B NFYA MAOA HMG20A RCAN1 EIF2B1 CREB3L1 CPLANE2 SNORD4B CCT8 SLC17A5 TMEM41B CBR1 UBXN4
FBXO8 DPM2 TMEM53 YPEL1 KLB LYRM4 IMPA1 LOC100506548 CYB5D2 RAD1 WDR88 RNF2 TAF15 PATL2 CCDC117 MECR FAM220A STKLD1 CFAP96 ALG1L2 TMEM200B TP53INP2 LOC653160 BBIP1 RPL7L1
UBE2B EML2 TCF25 C2orf92 MIR564 SAXO2 TXNDC15 SNRNP35 EMILIN2 COX7A2 KDM3A LRRC17 SIM2 LOC645513 FAM120B LRSAM1 EID2 MIAT PPP5D1P ATRAID TK2 MTMR4 CCT6B SLC25A53 TMEM107
TNRC6B PHF14 SYNJ1 LINC00997 IDH1-AS1 RBM6 BTN3A1 MTAP LOC100507053 TOR2A CILK1 LOC100093631 SCPEP1 WDR31 LOC100506679 EML2-AS1 CHST12 SYF2 RTN4RL2 USP47 SENP6 TMEM50B C11orf16 INTS12 IFT81
GLTPD2 SH2D3C ADD3 DCAF7 LOC643072 MORN1 HYAL1 CDKN1C RASGRF2 SOS2 FBXL9P ANAPC10 PDK1 IFI6 ACADS DNAJC28 NKAPP1 PAQR8 TMEM151A RHOA LOC284600 GLRX STX6 TCEANC SPATA17
LOC283038 NAA35 TXN2 RPS18 SNORD20 VPS29 BBLN RPL38 ZBTB22 DRD4 PUM1 MCEE FGF11 FRAT1 SLC5A2 NELFE C17orf75 FAHD2CP AIMP2 GABPA STRADB CENPP NEK9 AJM1 IFT88
BRIX1 YIPF3 LOC100506730 TMEM164 CAAP1 STX17 ZDHHC7 CAMLG ZMAT3 MAPKAP1 CPD GRIK1 N4BP2L2 TARS1 EIF4G3 LOC100507283 C1GALT1 PSMD14 GGT7 YPEL2 NOD1 WHR1 DISP1 CAPN11 SMYD4
MIR4723 CNIH3 PER1 CMC2 C6orf47 CNTROB AK8 SLC25A40 TMEM167B TSLIG1 DCUN1D3 SNORD63 MICOS10 MRM2 H2BC5 NIPAL3 GIPR HPF1 SPDYE3 TP53INP1 JPX THAP2 NEK1 LOC100506207 SUN2
SMIM11 MED18 C10orf88 POLH FBXL8 MTG1 ZNF12 TSPOAP1-AS1 PIGH LOC100287497 GLG1 BTN2A2 RNF157-AS1 HSPA13 ADORA2A-AS1 UNC50 LMBRD1 NAIF1 CCDC92 PACC1 NANOS1 PLPP6 IFT25 ZNG1E HCN3
RCOR3 ZDHHC4 APAF1 LOC283588 ALG2 RPS10P7 CMTR1 CASP3 OLMALINC NEU1 SPIRE2 KLHL7 AK3 PGPEP1 KLHL20 MIR4321 MRAP LAMTOR3 ZNF436-AS1 HEY1 ATXN7L1 NFATC3 RPS6KB1 SEPTIN4 TRAPPC11
USP42 RCN3 CKAP2 DGUOK RTCB

Gene list: PE01
cell line derived from ovary (Klijn et al., Nat. Biotechnol., 2015)
